Organism: Homo sapiens
Source: Harmonizome dataset MW Enzyme Metabolite Associations
Set type: metabolite
Association: protein-metabolite associations from low-throughput or high-throughput metabolomics studies
Measurement: association by data aggregation

Genes (4):
ACP1, ACP5, BLVRB, RFK

Set: Riboflavin
D-Ribitol in which the hydroxy group at position 5 is substituted by a 7,8-dimethyl-2,4-dioxo-3,4-dihydrobenzo[g]pteridin-10(2H)-yl moiety. It is a nutritional factor found in milk, eggs, malted barley, liver, kidney, heart, and leafy vegetables, but the richest natural source is yeast. The free form occurs only in the retina of the eye, in whey, and in urine; its principal forms in tissues and cells are as flavin mononucleotide and flavin-adenine dinucleotide. (Chemical Entities of Biological Interest Ontology, CHEBI_17015)
Link: https://www.kegg.jp/entry/C00255
